microRNA set: Hmga1
Species: Mus musculus
Database: miEAA, miRTarBase mature

microRNAs (1):
mmu-let-7a-5p
